# Cops5 (COP9 signalosome subunit 5)

Organism: Mus musculus
Source: TFLink, small- and large-scale evidence

Targets (1):
Hand2
